Organism: Mus musculus
Source: miEAA, GO Annotations indirect mature

microRNAs (32):
- mmu-miR-384-5p
- mmu-miR-410-3p
- mmu-miR-344d-3p
- mmu-miR-19b-3p
- mmu-miR-425-5p
- mmu-miR-590-3p
- mmu-miR-30e-5p
- mmu-miR-3470b
- mmu-miR-9-5p
- mmu-miR-324-3p
- mmu-miR-129-1-3p
- mmu-miR-340-5p
- mmu-miR-3474
- mmu-miR-132-3p
- mmu-miR-129-2-3p
- mmu-miR-17-5p
- mmu-miR-30d-5p
- mmu-miR-223-3p
- mmu-miR-20a-5p
- mmu-miR-3087-3p
- mmu-miR-15a-5p
- mmu-miR-190a-5p
- mmu-miR-30a-5p
- mmu-miR-3085-3p
- mmu-miR-3064-5p
- mmu-miR-344e-3p
- mmu-miR-26a-5p
- mmu-miR-5125
- mmu-miR-3110-5p
- mmu-miR-30b-5p
- mmu-miR-335-3p
- mmu-miR-30c-5p

microRNA set: histone acetyltransferase activity (GO:0004402)
